# PLCB4

Organism: Homo sapiens
Source: miEAA, miRTarBase mature

microRNAs (4):
- hsa-miR-26b-5p
- hsa-miR-371a-3p
- hsa-miR-412-3p
- hsa-miR-9-5p
